Organism: Homo sapiens
Source: Harmonizome dataset HMDB Metabolites of Enzymes
Set type: metabolite
Association: protein-metabolite associations by manual literature curation
Measurement: association by literature curation

Genes (34):
- DGAT2 (diacylglycerol O-acyltransferase 2)
- APOB (apolipoprotein B)
- CPT1B (carnitine palmitoyltransferase 1B)
- LIPE (lipase E, hormone sensitive type)
- LPL (lipoprotein lipase)
- CPT2 (carnitine palmitoyltransferase 2)
- PNLIPRP1 (pancreatic lipase related protein 1)
- APOA4 (apolipoprotein A4)
- CD36 (CD36 molecule (CD36 blood group))
- LIPG (lipase G, endothelial type)
- CEL (carboxyl ester lipase)
- MOGAT1 (monoacylglycerol O-acyltransferase 1)
- CETP (cholesteryl ester transfer protein)
- CPT1A (carnitine palmitoyltransferase 1A)
- LIPA (lipase A, lysosomal acid type)
- CES1 (carboxylesterase 1)
- SLC27A1 (solute carrier family 27 member 1)
- APOA5 (apolipoprotein A5)
- MGLL (monoglyceride lipase)
- APOC3 (apolipoprotein C3)
- LIPC (lipase C, hepatic type)
- MOGAT2 (monoacylglycerol O-acyltransferase 2)
- APOA1 (apolipoprotein A1)
- P4HB (prolyl 4-hydroxylase subunit beta)
- PNLIPRP2 (pancreatic lipase related protein 2 (gene/pseudogene))
- APOE (apolipoprotein E)
- MOGAT3 (monoacylglycerol O-acyltransferase 3)
- PNLIP (pancreatic lipase)
- PNPLA3 (patatin like domain 3, 1-acylglycerol-3-phosphate O-acyltransferase)
- LIPF (lipase F, gastric type)
- MTTP (microsomal triglyceride transfer protein)
- PLB1 (phospholipase B1)
- DGAT1 (diacylglycerol O-acyltransferase 1)
- PNPLA4 (patatin like domain 4, phospholipase and triacylglycerol lipase)

Gene list: TG(22:4(7Z,10Z,13Z,16Z)/24:0/20:4(8Z,11Z,14Z,17Z))
Link: http://www.hmdb.ca/metabolites/HMDB54698
